Organism: Mus musculus
Source: MSigDB 2026.2.Mm, Reactome pathways

Members (12):
Gas2, Casp7, Plec, Casp8, Add1, Casp3, Gsn, Sptan1, Casp6, Mapt, Sh3glb2, Vim

Set: REACTOME_CASPASE_MEDIATED_CLEAVAGE_OF_CYTOSKELETAL_PROTEINS
Caspase-mediated cleavage of cytoskeletal proteins
Exact source: R-MMU-264870
